Organism: Homo sapiens
Source: Harmonizome dataset Pathway Commons Protein-Protein Interactions
Set type: interacting protein
Association: protein-protein associations from low-throughput or high-throughput protein-protein interaction data
Measurement: association by data aggregation

Genes (258):
PSIP1, ELANE, RPS8, POLR3A, POLR3C, H2BC5, YWHAQ, DDOST, CXCL12, IGF2BP3, HNRNPR, ANXA1, IGHG1, RPS4X, H2AC20, GPATCH4, VCAM1, HNRNPA0, DEFA3, MAOA, IGFALS, SERPINB4, AGT, ATP6V1A, ALPP,
KNG1, PRTN3, SSB, A2M, RPS7, H2AC19, HNRNPM, STAT2, CKMT1A, C3, RBM28, BANF1, H2BC15, STAT1, H2BC7, TIMM13, RPS23, ACTB, TOP1, SMARCAL1, SNRPD3, HNRNPU, HNRNPDL, H2BC13, SPI1,
CKB, RBM14, XRCC6, MSH3, RFC4, ASAH1, POLR3F, CAMP, HNRNPA3, SNRPA1, CASP7, REPIN1, KPNA3, RBM3, ERI1, RPS25, ATP5F1B, CAPN6, TCEANC2, RPS24, LRP1, IGF1, FUS, GUSB, MPG,
RNASE3, PPBP, H1-5, GAPDH, KPNA4, HNRNPD, SLC25A5, EWSR1, H2AJ, ATP6V1B2, GLB1, RFC3, DDX21, MGME1, HNRNPC, MPO, CBX3, CIRBP, KPNB1, H2AC6, RPS6, YWHAZ, LTF, POLRMT, POLR2E,
SCARB2, H1-2, H2AC14, RSL1D1, ITGA2B, H2AC12, H4C6, SERPINA3, APOD, SRSF2, RPA3, PFN1, CNBP, GTF2I, AZU1, SERPIND1, SRSF3, LYZ, EXOSC4, TPP1, DEFA4, SSBP1, RPA1, RPL31, HSPA5,
DDX54, YWHAB, RFC5, CYP11A1, GBA1, YBX1, FYTTD1, TFAM, RPS10, ALYREF, RPA2, XRCC5, RPL4, MMP9, POLG, POU2F1, HSPD1, ITGB3, CGGBP1, PLAUR, LIG3, H1-10, HNRNPA2B1, EXOSC1, SUB1,
ARL8B, RALY, CRCP, MSH2, H2BC14, SRP9, EXOSC9, SRSF5, HMGB1, H2AC13, SERPINB13, PRKDC, USP10, EXOSC6, F2R, PIP, RPS26, MMP1, RPS15A, DR1, VDAC1, POLR1C, DDX18, ERBIN, H2AC7,
SLC25A6, SATB1, SRP14, F5, STS, H2BC12, AARD, G3BP1, RPUSD3, MTREX, H2AC25, IGLC6, HNRNPA1, SDC1, U2AF2, H2BC18, RFC2, SET, ELF1, H1-3, IGLC1, POLR3D, EXOSC10, HMGB2, SNRPB2,
CMSS1, DNAJC9, ATP6V0D1, GP1BA, EXOSC5, HNRNPAB, PNKP, RPS3, PARP1, FTSJ3, SERPINA1, THBS1, IGLC2, SNRPD2, G3BP2, RBMS1, EXOSC2, IGHG2, NUCLEOLIN, SELPLG, DEFA1, EXOSC8, H2BC9, DMBT1, IGF2,
YWHAG, HSPA8, DRAP1, HMGA1, H2BC1, HMGB3, H2AC4, MNDA, RPL24, IGHA1, FOXK1, UBA52, ATP5F1A, POLR3B, IGFBP3, HP1BP3, RAD21, XRCC1, RPL22, RFC1, YWHAE, RECQL, UHRF1, F2RL2, IGKC,
CYP19A1, RBMX, GFAP, APOBEC3C, DLST, F2RL1, CXCR4, RPS11

Gene list: CTSG
cathepsin G. The protein encoded by this gene, a member of the peptidase S1 protein family, is found in azurophil granules of neutrophilic polymorphonuclear leukocytes. The encoded protease has a specificity similar to that of chymotrypsin C, and may participate in the killing and digestion of engulfed pathogens, and in connective tissue remodeling at sites of inflammation. In addition, the encoded protein is antimicrobial, with bacteriocidal activity against S. aureus and N. gonorrhoeae. Transcript variants utilizing alternative polyadenylation signals exist for this gene. [provided by RefSeq, Sep 2014] (NCBI Entrez Gene Database, 1511)
Link: http://www.ncbi.nlm.nih.gov/gene/1511
